GO term: negative regulation of DNA biosynthetic process
Species: Sus scrofa
Database: Gene Ontology annotations
Description: Any process that stops, prevents or reduces the frequency, rate or extent of DNA biosynthetic process.
Identifier: GO:2000279
Synonyms: negative regulation of DNA anabolism; negative regulation of DNA biosynthesis; negative regulation of DNA formation; negative regulation of DNA synthesis
Parent terms: is a negative regulation of macromolecule biosynthetic process; is a negative regulation of DNA metabolic process; is a regulation of DNA biosynthetic process
Regulates: negatively regulates DNA biosynthetic process
Child terms with annotated genes: negative regulation of telomere maintenance via telomerase (14)
Aspect: biological process
Evidence codes: IEA electronic annotation

Genes annotated directly (3):
- CDKN1A (cyclin dependent kinase inhibitor 1A): involved in, IEA
- DACH1 (dachshund family transcription factor 1): involved in, IEA
- NIBAN2 (niban apoptosis regulator 2): involved in, IEA

Further genes annotated to more specific terms (14):
TERF1, HNRNPA1, PIF1, STN1, TEN1, NAT10, CTC1, DCP2, GNL3L, POT1, TERF2, LOC102165761, TINF2, ACD
